Organism: Homo sapiens
Source: miEAA, GO Annotations indirect mature

microRNAs (497):
hsa-let-7b-5p, hsa-let-7e-5p, hsa-miR-1-3p, hsa-miR-101-3p, hsa-miR-103a-2-5p, hsa-miR-106a-3p, hsa-miR-106a-5p, hsa-miR-106b-5p, hsa-miR-10a-5p, hsa-miR-10b-5p, hsa-miR-1193, hsa-miR-1202, hsa-miR-122-5p, hsa-miR-1224-3p, hsa-miR-1228-3p, hsa-miR-124-3p, hsa-miR-124-5p, hsa-miR-1247-3p, hsa-miR-1255b-2-3p, hsa-miR-1258, hsa-miR-125b-5p, hsa-miR-1262, hsa-miR-1264, hsa-miR-1266-3p, hsa-miR-1267,
hsa-miR-1272, hsa-miR-1273h-5p, hsa-miR-1277-5p, hsa-miR-1281, hsa-miR-1285-5p, hsa-miR-1289, hsa-miR-129-5p, hsa-miR-1292-3p, hsa-miR-1304-3p, hsa-miR-1305, hsa-miR-130a-3p, hsa-miR-130b-3p, hsa-miR-130b-5p, hsa-miR-1322, hsa-miR-133a-3p, hsa-miR-133b, hsa-miR-135a-5p, hsa-miR-135b-5p, hsa-miR-138-5p, hsa-miR-142-3p, hsa-miR-143-3p, hsa-miR-143-5p, hsa-miR-145-5p, hsa-miR-146a-3p, hsa-miR-149-3p,
hsa-miR-150-3p, hsa-miR-150-5p, hsa-miR-153-5p, hsa-miR-15a-5p, hsa-miR-15b-3p, hsa-miR-16-5p, hsa-miR-17-5p, hsa-miR-181a-2-3p, hsa-miR-181a-5p, hsa-miR-181b-5p, hsa-miR-181d-3p, hsa-miR-1827, hsa-miR-183-3p, hsa-miR-183-5p, hsa-miR-186-3p, hsa-miR-186-5p, hsa-miR-190a-3p, hsa-miR-1910-3p, hsa-miR-1915-3p, hsa-miR-192-5p, hsa-miR-194-5p, hsa-miR-1976, hsa-miR-198, hsa-miR-19a-3p, hsa-miR-19b-3p,
hsa-miR-200a-5p, hsa-miR-200b-3p, hsa-miR-200b-5p, hsa-miR-200c-3p, hsa-miR-205-3p, hsa-miR-20a-5p, hsa-miR-20b-5p, hsa-miR-21-5p, hsa-miR-210-3p, hsa-miR-2115-5p, hsa-miR-212-5p, hsa-miR-214-5p, hsa-miR-215-5p, hsa-miR-216a-5p, hsa-miR-216b-5p, hsa-miR-218-5p, hsa-miR-219a-1-3p, hsa-miR-221-3p, hsa-miR-221-5p, hsa-miR-223-5p, hsa-miR-224-3p, hsa-miR-2355-5p, hsa-miR-2392, hsa-miR-23a-3p, hsa-miR-24-3p,
hsa-miR-2467-3p, hsa-miR-2682-5p, hsa-miR-26a-1-3p, hsa-miR-26b-5p, hsa-miR-29a-5p, hsa-miR-301a-3p, hsa-miR-301a-5p, hsa-miR-301b-3p, hsa-miR-301b-5p, hsa-miR-302a-3p, hsa-miR-302a-5p, hsa-miR-302b-3p, hsa-miR-302b-5p, hsa-miR-302c-3p, hsa-miR-302d-3p, hsa-miR-302d-5p, hsa-miR-302e, hsa-miR-302f, hsa-miR-30b-3p, hsa-miR-30c-1-3p, hsa-miR-30c-2-3p, hsa-miR-31-5p, hsa-miR-3122, hsa-miR-3124-3p, hsa-miR-3129-3p,
hsa-miR-3135b, hsa-miR-3140-3p, hsa-miR-3158-5p, hsa-miR-3159, hsa-miR-3160-3p, hsa-miR-3160-5p, hsa-miR-3164, hsa-miR-3165, hsa-miR-3176, hsa-miR-3179, hsa-miR-3189-3p, hsa-miR-3190-5p, hsa-miR-3194-3p, hsa-miR-3198, hsa-miR-3202, hsa-miR-320a-3p, hsa-miR-320b, hsa-miR-329-3p, hsa-miR-338-3p, hsa-miR-339-5p, hsa-miR-33a-5p, hsa-miR-33b-5p, hsa-miR-342-3p, hsa-miR-34a-3p, hsa-miR-34a-5p,
hsa-miR-34b-3p, hsa-miR-34b-5p, hsa-miR-34c-3p, hsa-miR-3606-5p, hsa-miR-3609, hsa-miR-3612, hsa-miR-3613-3p, hsa-miR-362-3p, hsa-miR-363-5p, hsa-miR-3652, hsa-miR-365a-3p, hsa-miR-365b-3p, hsa-miR-3663-3p, hsa-miR-3666, hsa-miR-3668, hsa-miR-367-5p, hsa-miR-3672, hsa-miR-3675-3p, hsa-miR-3679-3p, hsa-miR-3680-3p, hsa-miR-3689a-3p, hsa-miR-3689b-3p, hsa-miR-3689c, hsa-miR-3691-3p, hsa-miR-371b-5p,
hsa-miR-372-3p, hsa-miR-373-3p, hsa-miR-373-5p, hsa-miR-375-3p, hsa-miR-377-5p, hsa-miR-378a-5p, hsa-miR-383-3p, hsa-miR-3913-5p, hsa-miR-3921, hsa-miR-3922-3p, hsa-miR-3925-3p, hsa-miR-3926, hsa-miR-3927-5p, hsa-miR-3941, hsa-miR-3972, hsa-miR-3976, hsa-miR-410-3p, hsa-miR-412-3p, hsa-miR-421, hsa-miR-425-5p, hsa-miR-4257, hsa-miR-4264, hsa-miR-4266, hsa-miR-4267, hsa-miR-4272,
hsa-miR-4273, hsa-miR-4279, hsa-miR-4284, hsa-miR-4287, hsa-miR-4289, hsa-miR-429, hsa-miR-4294, hsa-miR-4295, hsa-miR-4297, hsa-miR-4302, hsa-miR-4304, hsa-miR-4309, hsa-miR-431-5p, hsa-miR-4312, hsa-miR-4421, hsa-miR-4423-3p, hsa-miR-4423-5p, hsa-miR-4430, hsa-miR-4435, hsa-miR-4438, hsa-miR-4469, hsa-miR-4487, hsa-miR-4493, hsa-miR-4495, hsa-miR-449c-5p,
hsa-miR-4502, hsa-miR-450a-1-3p, hsa-miR-450b-5p, hsa-miR-4517, hsa-miR-451b, hsa-miR-4530, hsa-miR-4533, hsa-miR-4534, hsa-miR-454-3p, hsa-miR-455-3p, hsa-miR-4635, hsa-miR-4643, hsa-miR-4653-3p, hsa-miR-4653-5p, hsa-miR-466, hsa-miR-4662a-5p, hsa-miR-4668-5p, hsa-miR-4670-3p, hsa-miR-4672, hsa-miR-4676-5p, hsa-miR-4677-5p, hsa-miR-4684-5p, hsa-miR-4685-3p, hsa-miR-4691-5p, hsa-miR-4695-5p,
hsa-miR-4698, hsa-miR-4701-3p, hsa-miR-4703-3p, hsa-miR-4709-5p, hsa-miR-4712-5p, hsa-miR-4722-3p, hsa-miR-4724-5p, hsa-miR-4725-5p, hsa-miR-4726-3p, hsa-miR-4728-5p, hsa-miR-4729, hsa-miR-4731-5p, hsa-miR-4740-3p, hsa-miR-4747-5p, hsa-miR-4753-3p, hsa-miR-4755-3p, hsa-miR-4757-5p, hsa-miR-4762-5p, hsa-miR-4763-5p, hsa-miR-4768-5p, hsa-miR-4770, hsa-miR-4772-3p, hsa-miR-4782-3p, hsa-miR-4786-3p, hsa-miR-4786-5p,
hsa-miR-4789-3p, hsa-miR-4793-3p, hsa-miR-4793-5p, hsa-miR-4796-3p, hsa-miR-4797-3p, hsa-miR-4797-5p, hsa-miR-4803, hsa-miR-483-3p, hsa-miR-498-5p, hsa-miR-5003-3p, hsa-miR-5006-5p, hsa-miR-5008-5p, hsa-miR-5011-5p, hsa-miR-504-3p, hsa-miR-505-3p, hsa-miR-507, hsa-miR-508-5p, hsa-miR-5089-5p, hsa-miR-509-3p, hsa-miR-511-3p, hsa-miR-512-3p, hsa-miR-513a-3p, hsa-miR-515-5p, hsa-miR-516a-3p, hsa-miR-516b-3p,
hsa-miR-5193, hsa-miR-5196-5p, hsa-miR-5197-5p, hsa-miR-519d-3p, hsa-miR-519e-5p, hsa-miR-520a-3p, hsa-miR-520b-3p, hsa-miR-520c-3p, hsa-miR-520d-3p, hsa-miR-520d-5p, hsa-miR-520e-3p, hsa-miR-520g-3p, hsa-miR-520h, hsa-miR-522-3p, hsa-miR-524-5p, hsa-miR-526b-3p, hsa-miR-541-5p, hsa-miR-548a-5p, hsa-miR-548ab, hsa-miR-548ad-5p, hsa-miR-548ae-5p, hsa-miR-548ah-5p, hsa-miR-548ak, hsa-miR-548am-5p, hsa-miR-548ap-5p,
hsa-miR-548aq-5p, hsa-miR-548ar-5p, hsa-miR-548as-5p, hsa-miR-548at-5p, hsa-miR-548au-5p, hsa-miR-548av-5p, hsa-miR-548ay-5p, hsa-miR-548b-3p, hsa-miR-548b-5p, hsa-miR-548bb-5p, hsa-miR-548c-3p, hsa-miR-548c-5p, hsa-miR-548d-5p, hsa-miR-548h-5p, hsa-miR-548i, hsa-miR-548j-5p, hsa-miR-548k, hsa-miR-548l, hsa-miR-548o-5p, hsa-miR-548s, hsa-miR-548w, hsa-miR-548y, hsa-miR-549a-3p, hsa-miR-555, hsa-miR-557,
hsa-miR-5571-5p, hsa-miR-5579-5p, hsa-miR-558, hsa-miR-5581-5p, hsa-miR-5583-3p, hsa-miR-5583-5p, hsa-miR-5589-5p, hsa-miR-559, hsa-miR-562, hsa-miR-564, hsa-miR-5691, hsa-miR-5692a, hsa-miR-5693, hsa-miR-5694, hsa-miR-5695, hsa-miR-5696, hsa-miR-5697, hsa-miR-5698, hsa-miR-5699-3p, hsa-miR-5699-5p, hsa-miR-575, hsa-miR-584-5p, hsa-miR-587, hsa-miR-593-3p, hsa-miR-600,
hsa-miR-603, hsa-miR-6073, hsa-miR-6079, hsa-miR-6086, hsa-miR-6088, hsa-miR-615-3p, hsa-miR-616-3p, hsa-miR-616-5p, hsa-miR-619-5p, hsa-miR-627-3p, hsa-miR-629-3p, hsa-miR-629-5p, hsa-miR-640, hsa-miR-6499-3p, hsa-miR-650, hsa-miR-6501-5p, hsa-miR-6506-5p, hsa-miR-6507-5p, hsa-miR-6509-3p, hsa-miR-6511a-5p, hsa-miR-6512-3p, hsa-miR-6513-5p, hsa-miR-6514-3p, hsa-miR-6514-5p, hsa-miR-6516-5p,
hsa-miR-652-3p, hsa-miR-660-3p, hsa-miR-661, hsa-miR-665, hsa-miR-6720-5p, hsa-miR-6722-5p, hsa-miR-6727-3p, hsa-miR-6728-3p, hsa-miR-6731-5p, hsa-miR-6732-3p, hsa-miR-6733-3p, hsa-miR-6736-3p, hsa-miR-6736-5p, hsa-miR-6739-3p, hsa-miR-6742-3p, hsa-miR-6744-3p, hsa-miR-6745, hsa-miR-6747-3p, hsa-miR-6749-3p, hsa-miR-6758-5p, hsa-miR-6764-5p, hsa-miR-6776-5p, hsa-miR-6778-3p, hsa-miR-6779-5p, hsa-miR-6780a-5p,
hsa-miR-6785-5p, hsa-miR-6787-3p, hsa-miR-6788-5p, hsa-miR-6790-3p, hsa-miR-6792-3p, hsa-miR-6799-5p, hsa-miR-6805-3p, hsa-miR-6807-5p, hsa-miR-6808-5p, hsa-miR-6811-3p, hsa-miR-6813-3p, hsa-miR-6814-5p, hsa-miR-6818-3p, hsa-miR-6820-3p, hsa-miR-6821-3p, hsa-miR-6821-5p, hsa-miR-6833-3p, hsa-miR-6840-3p, hsa-miR-6843-3p, hsa-miR-6847-5p, hsa-miR-6848-3p, hsa-miR-6849-3p, hsa-miR-6856-5p, hsa-miR-6858-3p, hsa-miR-6861-5p,
hsa-miR-6864-3p, hsa-miR-6867-3p, hsa-miR-6869-5p, hsa-miR-6873-3p, hsa-miR-6878-3p, hsa-miR-6878-5p, hsa-miR-6883-5p, hsa-miR-6888-5p, hsa-miR-6890-3p, hsa-miR-6893-5p, hsa-miR-6894-3p, hsa-miR-6895-3p, hsa-miR-7-5p, hsa-miR-7106-5p, hsa-miR-7109-3p, hsa-miR-7113-3p, hsa-miR-7151-3p, hsa-miR-7156-5p, hsa-miR-7159-5p, hsa-miR-7162-5p, hsa-miR-744-3p, hsa-miR-766-3p, hsa-miR-769-5p, hsa-miR-770-5p, hsa-miR-7843-3p,
hsa-miR-7844-5p, hsa-miR-7852-3p, hsa-miR-7977, hsa-miR-8054, hsa-miR-8055, hsa-miR-8073, hsa-miR-8082, hsa-miR-8085, hsa-miR-8485, hsa-miR-874-5p, hsa-miR-885-5p, hsa-miR-887-5p, hsa-miR-888-5p, hsa-miR-889-3p, hsa-miR-924, hsa-miR-92a-3p, hsa-miR-93-5p, hsa-miR-935, hsa-miR-940, hsa-miR-942-5p, hsa-miR-96-5p, hsa-miR-98-5p

microRNA set: negative regulation of tumor necrosis factor-mediated signaling pathway (GO:0010804)
